meningitis
Xenopus laevis, Alliance of Genome Resources disease annotations

A central nervous system disease that is characterized by an inflammation of the pia-arachnoid meninges. It can be caused by growth of bacteria, fungi, or parasites within the subarachnoid space or by the growth of bacteria or viruses within the meningeal or ependymal cells.

Identifier: DOID:9471
Synonyms: meningitides; pachymeningitides; pachymeningitis
Parent terms: is a central nervous system disease; is a Inflammation
Child terms with annotated genes: fungal meningitis (3); bacterial meningitis (19)
Evidence codes: IEA electronic annotation

Associated genes (3):
- gstp1.L (glutathione S-transferase pi 1 L homeolog): marker via orthology, IEA based on GSTP1 (Hsa)
- igf2.L (insulin like growth factor 2 L homeolog): marker via orthology, IEA based on IGF2 (Hsa)
- igf2.S (insulin like growth factor 2 S homeolog): marker via orthology, IEA based on IGF2 (Hsa)

Further genes annotated to more specific terms (22):
ache.L, ache.S, bche.L, bche.S, bchel.L, bchel.S, crp.2.L, crp.2.S, crp.4.L, crp.L, il4r.L, il4r.S, irak4.L, mbl2.L, mmp9.2.L, mmp9.2.S, mmp9.S, parp1.L, pdcd1.L, pdcd1.S, tlr2.L, tlr2.S
